# maternal placenta development (GO:0001893)

Organism: Rattus norvegicus
Source: miEAA, GO Annotations indirect mature

microRNAs (4):
rno-miR-27a-3p, rno-miR-27b-3p, rno-miR-494-3p, rno-miR-99a-5p
